Phenotype: abnormal locomotor sensitization to cocaine
Species: Rattus norvegicus
Database: Rat Genome Database, Mammalian Phenotype annotations
Description: any anomaly in the expected increase in locomotor activation to cocaine upon repeated exposures
Identifier: MP:0020896
Parent terms: is a abnormal locomotor response to cocaine

Genes whose perturbation gives this phenotype (1):
- Ghsr (growth hormone secretagogue receptor): PMID:21790898
